microRNA set: ribosomal protein S6 kinase activity (GO:0004711)
Species: Mus musculus
Database: miEAA, GO Annotations indirect mature

microRNAs (7):
mmu-miR-1199-5p, mmu-miR-30e-5p, mmu-miR-3473c, mmu-miR-7a-5p, mmu-miR-883a-3p, mmu-miR-883a-5p, mmu-miR-883b-3p
